# Cranial hyperostosis

Organism: Homo sapiens
Source: Human Phenotype Ontology gene annotations

Excessive growth of the bones of cranium, i.e., of the skull.

Genes with this phenotype in their diseases (15):
- CA2 (carbonic anhydrase 2): autosomal recessive osteopetrosis 3 (OMIM:259730)
- PIK3CA (phosphatidylinositol-4,5-bisphosphate 3-kinase catalytic subunit alpha): CLOVES syndrome (OMIM:612918)
- PTDSS1 (phosphatidylserine synthase 1): Lenz-Majewski hyperostotic dysplasia (ORPHA:2658, very frequent)
- GJA1 (gap junction protein alpha 1): Oculodentodigital dysplasia (ORPHA:2710, frequent)
- THOC2 (THO complex subunit 2): X-linked intellectual disability-short stature-overweight syndrome (ORPHA:457240, occasional)
- AKT1 (AKT serine/threonine kinase 1): Proteus syndrome (ORPHA:744, very frequent)
- TNFRSF11B (TNF receptor superfamily member 11b): Juvenile Paget disease (ORPHA:2801, very frequent)
- LRP5 (LDL receptor related protein 5): Hyperostosis corticalis generalisata (ORPHA:3416, very frequent)
- ANKH (ANKH inorganic pyrophosphate transport regulator): craniometaphyseal dysplasia, autosomal dominant (OMIM:123000, 5/5)
- IDUA (alpha-L-iduronidase): Hurler syndrome (OMIM:607014, 1/1)
- OSTM1 (osteoclastogenesis associated transmembrane protein 1): autosomal recessive osteopetrosis 5 (OMIM:259720, 1/1)
- SOST (sclerostin): Hyperostosis corticalis generalisata (ORPHA:3416, very frequent); SOST-related sclerosing bone dysplasia (OMIM:239100)
- TNFRSF11A (TNF receptor superfamily member 11a): Juvenile Paget disease (ORPHA:2801, very frequent)
- MAN2B1 (mannosidase alpha class 2B member 1): Alpha-mannosidosis, infantile form (ORPHA:309282, occasional)
- TNFSF11 (TNF superfamily member 11): autosomal recessive osteopetrosis 2 (OMIM:259710)

Further genes annotated to more specific terms (29):
- ALMS1 (ALMS1 centrosome and basal body associated protein)
- AMER1 (APC membrane recruitment protein 1)
- COL1A1 (collagen type I alpha 1 chain)
- COX4I2 (cytochrome c oxidase subunit 4I2)
- CTNNB1 (catenin beta 1)
- DDB2 (damage specific DNA binding protein 2)
- ERCC2 (ERCC excision repair 2, TFIIH core complex helicase subunit)
- ERCC3 (ERCC excision repair 3, TFIIH core complex helicase subunit)
- ERCC4 (ERCC excision repair 4, endonuclease catalytic subunit)
- ERCC5 (ERCC excision repair 5, endonuclease)
- FGFR1 (fibroblast growth factor receptor 1)
- FLNA (filamin A)
- GNAS (GNAS complex locus)
- HNRNPA1 (heterogeneous nuclear ribonucleoprotein A1)
- HNRNPA2B1 (heterogeneous nuclear ribonucleoprotein A2/B1)
- KRAS (KRas proto-oncogene, GTPase)
- LRP4 (LDL receptor related protein 4)
- NOTCH3 (notch receptor 3)
- PRKAR1A (protein kinase cAMP-dependent type I regulatory subunit alpha)
- RPS6KA3 (ribosomal protein S6 kinase A3)
- SLC29A3 (solute carrier family 29 member 3)
- SLC39A14 (solute carrier family 39 member 14)
- SMAD4 (SMAD family member 4)
- SP7 (Sp7 transcription factor)
- TBXAS1 (thromboxane A synthase 1)
- TCIRG1 (T cell immune regulator 1, ATPase H+ transporting V0 subunit a3)
- VCP (valosin containing protein)
- XPA (XPA, DNA damage recognition and repair factor)
- XPC (XPC complex subunit, DNA damage recognition and repair factor)

Identifier: HP:0004437
Synonyms: Hyperostosis of cranial bones; Hyperostosis of cranial vault; Increased ossification of cranial bones
Parent terms: is a Abnormal calvaria morphology; is a Hyperostosis
Child terms with annotated genes: Hyperostosis frontalis interna (2); Calvarial hyperostosis (9); Craniofacial hyperostosis (28); Hyperostosis cranialis interna (2)
